positive regulation of protein neddylation
Caenorhabditis elegans, Gene Ontology annotations

Any process that activates or increases the frequency, rate or extent of protein neddylation.

Identifier: GO:2000436
Synonyms: positive regulation of RUB1-protein conjugation
Parent terms: is a positive regulation of protein modification by small protein conjugation or removal; is a regulation of protein neddylation
Regulates: positively regulates protein neddylation
Aspect: biological process
Evidence codes: IBA biological aspect of ancestor

Genes annotated directly (1):
- dcn-1 (Defective in cullin neddylation protein 1): involved in, IBA
